SALL3 (spalt like transcription factor 3) (part 1 of 2)
Homo sapiens, GTRD 20.06

Method: at least one ChIP-seq meta-cluster of the factor in the promoter, -1000 to +100 bp from the transcription start site

Bound genes (5001):
PCSK1, PAXIP1-DT, TMEM39B, MIR574, ENSG00000261420, SLC25A5-AS1, ADAMTSL3, ARHGAP29-AS1, DYNLRB2, ENSG00000232065, SLC8A2, GPR150, SPAG6, ENSG00000227175, SAT1-DT, HAS2-AS1, NAPEPLD, HP1BP3, DNAJA4, SIX2, HOXA13, ZNF579, CRX, ENSG00000234261, EMILIN2,
ZNF106, ENSG00000250538, SNHG3, PIGX, PLXNB1, CYTH1, MRPL11, HMSD, BRF1, NT5C3B, TMEM62, SNAPC4, SMYD3, UBAP2L, ENSG00000244513, SSH3, OSTF1, GALNT3, PDZRN3, LOC442427, FHL1, AC008608.2, NDUFS6, TMEM45A, GPSM2,
TAAR6, CPLX2, CYREN, PGAP6, FPGS, COMMD3, AMOT, DSP-AS1, DPEP1, ENSG00000246323, ERCC6L2-AS1, FCSK, PRKCB, AL596094.1, RNU6-797P, AC018680.1, ZBED4, PTHLH, MSX1, SPATA2, WTAPP1, PLTP, PES1, AC097716.1, MYL12-AS1,
FZD5, CIMIP6, ENSG00000272931, TMTC2, CAMTA2, ITGA2B, ENSG00000241383, CCN2, SOCS2, AC016588.1, C2orf15, ADAP2, MIR1258, ENTREP2, DENND6A, SYNGAP1, PLCH1, WIPF3, ENSG00000265451, GAPDH, ENSG00000238290, ARHGAP22, CDK17, IMPDH1, ENSG00000144455,
CXXC5, TBPL1, ARHGEF19, LYPD5, SIDT1, CACHD1, HEXA, SH3GL3, KCNIP4, PGM3, ENSG00000279725, ENSG00000258830, HOXB3, ACTMAP, AREG, ENSG00000237782, MOB4, ATRNL1, PLEKHF2, CRIM1-DT, DLEU2, AC021188.1, B3GNT4, CHSY1, MAP2K7,
RPL32, AKAP2, CNGA1, C1orf56, DNAH3, TLE4, ATP11C, SACK1F, MED14, SLC25A40, AC005779.2, ARID1A, LOC105374409, SLC12A4, MCRIP1, MBNL1, NLGN4X, CARD11, DRAM2, NSMAF, ANGPTL6, ARL2, ERICH3, NXPH4, ENSG00000230955,
PPP6R2, ABCD3, ENAM, INTU, MIR3659HG, NMU, RAB27A, FBXO31, AL117335.1, COL4A1, ENSG00000232044, DUT, LPGAT1, LLGL2, VAX1, NIPAL4, ISL1-DT, GMFB, DDX25, LINC02762, CD200, DSEL-AS1, KDELR2, KCNJ5-AS1, AC022113.1,
AP001178.1, PHIP, HPGD, AC010976.1, MYO18A, GPR6, YIF1B, CACNG2, NDRG1, NUDCD3, MADCAM1, RASSF8-AS1, LRRC28, MAX, BLTP2, AC022706.1, GALNT4, ENSG00000265262, EGFL7, PIGH, SLC35H1, KALRN, DLG1, ENSG00000253720, KMT2C,
IZUMO2, ENSG00000177822, KCNC2, RMDN2, MCOLN3, BCL2L13, SLC25A6, UBE2Q2, LOC101929021, RHOQ, CALM3, CPAMD8, AC008667.1, TERF2, ID1, AHDC1, ENSG00000270876, ZBTB10, PCGF3, VSTM2B-DT, PPP3CA-DT, NAA38, CKB, SCAANT1, VMA21,
SOS2, ORMDL1, DR1, CDK6, SIM1, IKZF3, AC073343.2, LDLRAD4, ENSG00000270344, SSBP4, TMEM181, LDHA, POFUT1, CHCHD10, FAAH, ARL5A, TAF7, IRF2, IPO13, CXXC4-AS1, NSD2, TRMU, HLA-DMA, SLC25A12, BMPR1A,
PGAP4, GNB4, ZDHHC8, BAIAP2-DT, RN7SK, ZDHHC21, MIR4434, CD47, KCTD11, ADAMTS3, HOXD1, CBX3P2, SERTAD3-AS1, HIKESHI, SOX10, ATAD2, FAM86DP, IGHD, STX18-AS1, ADPGK-AS1, RRP8, EPHA5-AS1, RNU6-826P, MMP25, LONRF1,
ABCA15P, AL645941.1, DHX38, FLJ33534, ENSG00000149557, BAIAP2L2, BHLHE41, ENSG00000004866, ABCA17P, KCTD13, JARID2-AS1, ENSG00000231856, LEMD2, RAB11FIP2, AL080313.1, D2HGDH, PDK3, ENSG00000234627, KDSR, TOP2B, TIMM44, DCLRE1B, BDH1, RAG1, GREB1L,
HPS3, SLK, PHLDB1, TTC39A, TRAF7, SATB1, ANTKMT, DUSP16, BRSK2, FGFR4, INTS13, SQSTM1, CREB5, NOX4, RNU7-159P, DNAAF1, SEC62, TP53TG5, ENSG00000105889, TRIM52, TAF5L, ENSG00000260641, REV1, CRYZL1, KIF12,
FJX1, LMX1B-DT, ZNF792, WWP1-AS1, ENSG00000279011, CR2, MTMR10, ZSCAN5A, BCKDK, SETD2, RIPPLY2, ATP1A1, SNORD46, SYTL2, KLHL31, ATXN7L1, SAXO1, ENSG00000277986, ENSG00000280129, PABPC1, SPAG1, PLEKHA2, CLPTM1L, PTPN4, HOXB1,
TMEM132B, VPS26C, ZNF576, SPTLC2, CSNK1A1, CTSZ, ZNF654, KCNB2, FAM78B, ACSS3, RHBG, SHANK2, PRKAG1, ENSG00000233639, BTC, CDC42SE1, CMC2, NACAD, CMTM3, SPMIP6, SLC25A20, ANKRD50, ENSG00000258582, NKX2-5, ZNF554,
GTF2H1, SEMA3A, ENSG00000253688, AC009097.4, BHLHE40, GRIK3, LOC107986400, PRKAA2, STXBP4, ANKRD36BP2, CIMIP2B, ENSG00000168852, SLC16A14, ENSG00000186301, ZNG1A, WDR43, ENSG00000266149, ARHGEF3, FAM47E, ARHGAP5, OPRL1, ENSG00000111850, TSC22D4, PTPN18, ADAM20P1,
DENND5B-AS1, ABCA7, RNF19B, DLG1-AS1, SHISA2, FIGNL2-DT, AC019257.2, TBC1D12, ENSG00000230690, TST, ADAMTS19, BTF3L4, GALR2, ARAP1, TCF7, TTPAL, MIR124-1HG, GABRG2, TRERF1, C8orf58, SEC24A, MIR34AHG, AC242426.3, ZDHHC14, ZNF25-DT,
PLEKHG3, SMNDC1, AP3S1, CPLANE1, ADGRB2, JPX, LOC124903629, GTF2A1-AS1, ENSG00000281741, RSRP1, AC023794.5, ZNF596, MARVELD3, ADAM19, CAMK1D, AL137060.3, MTERF4, GLRX3P1, NEPRO-AS1, SUPT3H, ENSG00000243300, PAQR9-AS1, HIPK2, MCM7, ENSG00000277524,
OLMALINC, PRH1, NEMP2-DT, KCNJ3, ENSG00000256248, TSPAN4, ACSS2, ZNF529, RMP24, Z97200.1, CCDC78, RNA5SP242, NEUROD4, ATP2B4, AC079610.1, PIDD1, MBD6, ENSG00000280266, ENSG00000226886, ENSG00000274430, MGA, ECI2-DT, PPP1R15B, LRRC20, PPM1H,
C1RL-AS1, TRPC1, SREBF2, AC011389.2, BEND5, CACNA1H, SOCS4, ETV2, ENSG00000259609, GUCD1, PRRT1, CHD9, PTDSS2, SPIRE2, ALDH5A1, AC103996.2, SLFN13, TRIP10, ROSSALIND, ARHGAP21, MX1, IRX4, SPIN1, MED26, FRMD4A,
EHD2, CUL3, ZNF329, TRUB2, SH3RF2, SULF2, DHRS12, DENND5B, TLK1, RGL2, TENT5A, ARRDC3, FHOD3, TPD52L1, TGFA, SEPTIN7P2, HTATIP2, MIXL1, RGS7, C10orf88, H6PD, MIR7977, ZCWPW2, SEMA6A, PDE4D,
PHF23, ANKLE1, DLG2, PVR, IDH1, ENSG00000267312, SLC18B1, NRXN2, ENSG00000205360, SEMA3C, AC087239.1, ANKS3, HMG20B, ENSG00000228835, NEDD4, YOD1, DCPS, KIF16B, MIR3613, SENP2, PDGFC, CFAP144, POLK, ENSG00000232970, MED16,
EBF4, RFC3, RNU6-1007P, SFT2D1, CRACDL, JARID2, LINC01101, DEDD, SLMAP, PELP1, SELENOV, PRR7, KCNMA1, GGCTP1, ADAMTS17, AP005329.3, COMTD1, CDIN1, SLC15A2, RAP1GAP, TMEM54, ENSG00000237854, GSTA4, NOCT, PSPH,
ZNF446, NPHP3-AS1, ENSG00000214111, PPP2R5B, RCN1, OTX1, SAXO6, PTCD1, SLCO4A1, TCAF1, GTF2H4, AL353732.1, KCMF1, NGFR, RAC3, P4HB, MSI1, LMO7, PIP5K1B, ENSG00000264538, ENSG00000205361, PEX1, LINC01149, TRIM45, DDIT4L,
PCDH7, TDRD6-AS1, ASAH1, CIMAP1B, CASC2, CRB1, MIR132, ARHGEF11, TJP3, MT1X, PLEKHM3, TMEM94, FBXO34-AS1, ENSG00000234695, USP39, RCC2, ENSG00000261242, TMEM225B, CDC42EP3, MIR9-3HG, PLGRKT, CSRNP2, ZBTB7A, CRTAP, SMARCD3,
TSEN34, MYL12A, MARF1, GATA5, GRM2, NRIP1, ZC3H7B, EFNA4, DARS2, ENSG00000235988, RBM14-RBM4, MTCO1P3, EPN2, SIM2, FAF1, SPEM3, VPS13D, CREM, TNRC6C-AS1, C1QTNF8, ENSG00000264443, PCID2, ENSG00000267751, SP3, EXOG,
UNC5D, SAMD4B, ENSG00000234383, GAL, GCGR, UNC80, YTHDC2, SMCHD1, ENSG00000267280, TSHZ2, PRSS23, ORAI2, ENSG00000263809, ENSG00000258402, IBA57-DT, ENSG00000197912, FAM131A, PI4KAP1, UPK2, WNT2B, DCDC2C, TBC1D14, LRRC78P, CT75, STRN,
ZDHHC1, ISG15, WNT2, CAST, PIERCE2, SSBP1, AF111167.1, KSR1, AC018553.1, AC098850.2, SRCAP-AS1, DPF3, LOC105369167, TMEM87B, TACO1, ANKRD63, CHRNB1, RAC1, MTRR, ENSG00000226668, RFX4, CNOT6, ANKRD6, MAP1LC3B, AC120498.9,
GMNN, Y_RNA, CD6, ADGRL1, SMG1P3, RFX8, SHISAL2B, DCAF12, ATPAF2, RASSF3, SRI, KCNK10, PTH2, ENSG00000259827, PRH1-PRR4, DLX1, FANK1, LINC00869, LRP10, GDAP1, GGACT, SLCO3A1, MIR31HG, SHF, MIR6790,
COL24A1, TMEM164, RAD51D, SNTG1, AL162311.3, SEMA4D, ENSG00000244879, CFLAR, GYG1, INAVA, FGFR3P6, MED13L, CRMP1, DPY19L2, RNF115, NTNG1, SAP30BP, EIF3E, MTFR1L, MINK1, ENSG00000259300, LRRC57, TIGD6, JAG1, RAP2A,
ATXN1, RNASEH2A, TPPP, MIR3621, KPNB1, ZNF524, LOC105372558, EMC3, SEC63, BLOC1S3, ITGB1, RPS5P2, FAM50A, ITM2C, TFAP2A, YAE1, HNRNPAB, USP10, LOC101929536, AC092720.1, RNA5SP18, LRRC32, MON1A, PKP4, ENSG00000259347,
SPIN2A, GPR108, AC106739.1, ATXN3, TGFBRAP1, ADGRE3, AC092171.4, IGF2, AMPD3, PFN2, SSH2, SLC10A7, ZCCHC2, MEIS2, DYRK1A, DHFR2, RPRD1A, ENSG00000263627, EHD1, SMARCA2, RHOXF1P2, INSIG1-DT, STX18, NOTUM, DSTYK,
NKAP, HSD11B1L, SLC25A5, AC091588.1, EVX1-AS, HSBP1L1, PUS10, ENSG00000280222, NUDT3, AC068987.2, FXN, ENSG00000273432, CHRM3, JMJD4, ENSG00000273750, MICB, DGKE, CCDC66, PNMT, SEPHS1, TC2N, ENSG00000224167, APCDD1L-DT, ENSG00000227803, PDHX,
HAPSTR1, HLCS, CYTH3, BMI1, ENSG00000245322, SEC24B-AS1, ADCY6, PHACTR4, PLAGL2, KCNN2, USPL1, SPHK1, ENSG00000227141, NDC1, SPART-AS1, PARAIL, ZNF664, ZNF217, DNAI4, NMRK2, MDFI, CIRSR, SYNDIG1L, PPP1R13B, ARL8B,
MMP23B, FGF3, SLC2A6, VSTM2B, C17orf113, BCAP29, ENSG00000265982, ZBTB14, LINC00665, PARK7, DAB2, TENT5C-DT, TMEM150A, KCNK5, DNPEP-AS1, TFG, LOC100128334, FGF10, CCDC134, IRX3, WASHC2C, SAMD3, NFIA, CAND2, POP7,
COL17A1, FAM228B, MTATP6P21, TXNRD1, ENSG00000258357, LINC01231, NAT16, HAS3, CLN3, PTPRD, ENSG00000227713, MT2A, C21orf58, RWDD3, IFT20, LOC100130612, C1orf53, ENSG00000223935, PFKFB2, MEX3A, ENSG00000269921, MAPT-IT1, LRIG1, DDX3X, GRM8,
SLC9A6, IRF2-DT, ATP2B2-IT1, DLGAP2, CHAMP1, YBEY, NOVA1, ATP6V1E2, HECW1, SLC16A1, STRA6, RAD52, IL11, RPN2, ADCY7, CRTAC1, TMEM248, SAFB, CTDSPL, HACD1, NEUROG3, MIR4522, PPP1R12A-AS1, PGBD5, BICD1,
COL8A2, COX17, BCL2, MT-TP, HACD4, ENSG00000267699, GSK3B-DT, SHISA8, ATAD5, TFRC, SPX, KCNC4-DT, EYA1, TUBB8, PKMYT1, FOXL2NB, C19orf12, RAB2A, APLP2, TCEANC, NCOA5, ST7-OT4, SUSD1, IRX4-DT, LINC02104,
GLIPR2, AC004839.2, TTC39C-AS1, ENSG00000188365, ENSG00000223791, DNMBP, CCDC69, TMEM200A, CFL2, CALML4, LACTB, EIF6, IKBKG, CLSTN2, ENSG00000204352, CD276, F2RL1, PGGHG, PTENP1-AS, ANKRD9, PLAAT3, PDS5A, DHRS13, RPS8, MTR,
PAQR9, PRIMPOL, HSD52, ENSG00000255136, H3-3A, PNKP, TIMM22, SRCAP, PVT1, FER, ESYT3, SLC44A3, GLOD4, AC108025.1, CACNA2D3, NETO1, PRDM2, AL137026.1, ATP6V1B2, PLEK2, MSANTD2-AS1, ENSG00000280916, TMT1A, ENSG00000248375, ENSG00000256103,
FGF5, PLPPR5-AS1, ADRA1D, MAP3K3, ASB1, LRP12, DNAJC10, LMNA, ENSG00000226944, AC003986.1, MMADHC-DT, ENSG00000196605, CERS2, ENSG00000224128, GAR1, DLG5, ZFP36L1, SOCS2-AS1, CMYA5, TRBJ2-2, NCOA2, DCTD, SNRPD3, CENPL, SEPTIN9,
ABLIM3, AC015912.3, ENSG00000261259, AL663074.1, SNHG19, AL133396.2, EIF4E2, ENSG00000172014, TBX4, ATAD2B, FGFR3, GDAP2, GOLGA3, ENSG00000219222, ADNP, SYT17, LOC101927702, PMS2, RABGGTA, RAET1E-AS1, MIR193A, PPP6R1, HDHD5, TNFSF11, HUS1,
ENSG00000248334, TBCCD1, MIR4470, DLGAP4, AC005332.1, KCNQ1DN, OVOL2, ADAR, OTUD3, EPAS1, CAPZA2, AC017083.1, FAM161A, MATK, TICAM2, SPTB, PELO, GPR156, ENSG00000264589, NEK2-DT, CDC34, NEDD1, BSCL2, ENSG00000276771, CLN5,
ENSG00000259475, ZNF367, ENSG00000272523, MEIS3, HPS5, ZDHHC3, KARS1, NMT2, MIB2, ENSG00000255145, AKT3, LRRC4, TCHP, AC087623.2, EPM2AIP1, ENSG00000228624, TAL1, ENSG00000236643, MT1E, MYRIP, SNRPA, EFNA4-EFNA3, NUMA1, EGILA, CNOT2,
CYYR1, AC023389.1, METTL8, AC117394.2, NIPAL1, TRIM2, NUDT18, UGP2, TMEM215, SKAP2, AL357314.1, GFY, HNRNPF, AC091965.1, LINC02226, SNX16, RBPJ, NBN, ZFHX4, EPHB6, COL27A1, TNRC18, DPH7, ESRP2, MIR4515,
KLHDC4, CORO2A, ENSG00000260093, DRC4, BLZF1, ENSG00000226912, DPP7, MCTP1, ENSG00000219280, CLCN2, PROSER2-AS1, HES4, KCNS1, MIEN1, SLC7A11, PHLDB2, SART1, RANBP1, CTNNB1, ZNF764, RPS20P28, EPHA3, TMEM97, NDST1, CPSF4L,
PAX6, SNAP23, TUBB2B, ENSG00000243479, TUBGCP3, AC113194.1, MRPL38, ZNF503-AS2, FBXO36, ENSG00000188002, DHH-AS1, DGKK, CER1, BTBD3, SYN1, SOX13, LOC100422528, RPAP3, SGCB, ENSG00000141979, MAP3K7, HOXC9, KRCC1, DET1, RGS9BP,
MIGA1, SCAMP1-AS1, VIRMA, AADACL3, PCBP2, SF3B4, SLC44A2, ENSG00000215493, FAM13C, LOC105370061, ZNF747, CXCR4, FEZF1, FIBIN, RNF24, DAND5, CDK20, DHX32, GUCY1B1, TMEM44, ZNF488, ENSG00000223495, AC011700.1, BRD8, MRPL21,
DDX1, SEC24B, MSH6, TMEM9, UBE2E2, ENSG00000228956, PUSL1, ANP32B, APPBP2, SAXO5, SAFB2, SLC9B2, ATP6V1C2, AC004156.1, ENSG00000248127, DOK6, ADAT2, KIF26B-AS1, TNFAIP1, LINC00237, PSMD1, LOC122526780, KCNK1, PRSS22, AGL,
CDC20-DT, AFF2, HADHA, VPS37B, FAS, SYT7, ABCF2, ZNF354B, DTNA, MIR4322, PHTF1, GH2, BTAF1, ETV4, CHKB-DT, CYP11A1, ENSG00000248767, AC026495.1, TSHR, VARS1, SNX5, PCBP1, TRIM25, IQSEC1, GAREM1,
BICDL1, ENSG00000254314, ENSG00000280035, JPT1, ELK3, PPP2R2B, SEC11C, CPSF2, ABCC11, NPHS2, VDAC1, SLC13A5, PVALB, FAM120B, ATP6V0D1-DT, SPAG4, TDRD5, ADM, BBX, CAPN12, CABLES1, EML2, ZNF572, ARHGAP12, GSX1,
LRRC8C-DT, ROR1, XYLB, SMPD4, ENSG00000272657, RNA5SP243, ENSG00000240875, BRD3, H2AC21, BRAF, VRTN, LIG4, ENSG00000234688, TCF4, KRTAP5-AS1, TRBJ2-1, CPA5, POLR1C, GLYR1, LMBR1, TRIP13, SLC44A1, DSCC1, PLEKHO1, LSM6,
ENSG00000265179, METTL9, TRBJ2-2P, FEZ2, FOXD2-AS1, ENSG00000260430, DYM, UBN1, CCNK, SDC3, NDUFAF8, PLAGL1, CEP19, ADGRF5, TBC1D10C, EIF1AD, LCP2, PRAC1, MAPRE2, ASTE1, CDK9, ENSG00000273015, UTP18, RPL26L1, HCN1,
AC005486.1, LARP6, SLC30A2, PPIC, CACNG8, FRG1BP, E2F8, SCAND3-AS1, PFDN4, ASPH, HSP90AA1, FLOT2, RPL34-DT, GAS5, SATB2, HS3ST4, LSM14B, CPEB2-DT, ENSG00000218672, TNS2, IRGQ, TDRD10, PTDSS1, ZBTB21, CENPN,
NFKB2, TSR1, ASXL3, CCPG1, SLCO1A2, GSG1L, NDOR1, ZEB2, PARVB, FKBP10, ENSG00000276609, LINC02453, ZNF486, MPP1, ABHD10, RNF227, RAPGEFL1, NFKBIE, FBLIM1, TXNL1, GABRB1, ENSG00000196295, PPARA, CRYBA2, PFKP,
ZBP1, GRB14, IL13RA1, RBM34, PAX5, BNC2, TLE6, ZNF324, CRLF1, RFESD, GPR27, CCDC88A, NOB1, MMADHC, HDGF, TDRD6, ELOA, ERO1A, TRBJ2-3, NTN1, CELF2, LINC01716, SLC4A3, TASOR, FOXE1,
METTL21A, FOXA3, SNX8, EMG1, ENSG00000234233, MACF1, TEF, AC004825.2, COQ8B, PGPEP1, AL138995.1, ENSG00000277809, CEMIP, HAAO, RNF10, NAALAD2, LARGE1-AS1, PEDS1-UBE2V1, TBCB, RB1-DT, CLCN4, SHROOM1, ABHD13, LOC105370455, PHYHIPL,
ANKRD40, SMAD1, HENMT1, ENSG00000213438, LCIIAR, MYT1L, CCNH, TMEM30A-DT, RSAD1, DUSP28, THOC7, LINC00574, ENSG00000180385, LINC02288, ENSG00000236021, GPBP1, LARP7, AKIRIN1, HIC1, CIAO3, TOB2, ST8SIA5-DT, FRRS1, SLC22A6, MAP3K6,
SLC8A1, CDH11, GSE1, LFNG, DNMT3A, LMO2, TRPM3, MDC1, AMZ2, ZNF517, HM13-AS1, MARCHF10-AS1, AC242426.2, KCTD16, TM2D1, ZNF71, ENSG00000279692, ACOXL, ENSG00000267598, CHST12, LINC00857, RHOBTB3, HSDL1, ARSJ, KMT2B,
KCNE3, GALNT16, PRKD1, MISP3, DHRS3, ENSG00000251161, FRAT1, ZNF814, AC092675.2, FGF12, ENSG00000228158, CRHR1, ECM2, ARAP3, GRM5, PLPPR1, IMP4, APBA1, ABCA5, COL1A2, ENSG00000182621, ENSG00000280161, REST, RNF216, DRD4,
PRPSAP1, SLC25A14, YIPF2, PIBF1, AF213884.3, CEP164, DNAAF9, WEE2-AS1, KLF14, BMP8B, LOC124904048, CUL2, ADCY5, TSPAN12, DENND10, KCNAB1, EPHB4, ACTR10, PITPNA, PCSK6, ETV6, SNCAIP, ITGA1, RANBP6, LOC124907880,
GARS1, MFSD12, GAS2, CDKL3, BPHL, DBNDD2, AC005920.1, SLC35B2, LINC01414, MIR99AHG, ATL2, ZNF638, RRP15, NUTF2, ENSG00000280040, AC012531.1, TIMM29, USP19, PITPNC1, AP003680.1, ENSG00000273345, ENSG00000229259, LAMA2, B3GLCT, IRF5,
MCM3AP, EPRS1, EFNA5, TFPI2, LIFR-AS1, SRCIN1, PCGF1, MAPDA, ZNF174, ZNF140, LINC01816, MPHOSPH6, TSEN15, CCDC148, CDC37, CROCCP2, TYW2, TMEM50A, ABAT, ENSG00000212127, C4orf50, AKR1E2, ASIC2, SH2D6, HPSE,
PRDM11, CPEB2, GOLGA7B-DT, ST3GAL2, ALG5, ENSG00000279075, FFAR4, CCDC40, SLC25A25, COL23A1, UMAD1, TRBV8-1, PRKCQ-AS1, RNF103-CHMP3, MVB12B, ENSG00000248121, SPIB, NRG1, ADAM8, RPL26, AP001363.2, BAG1, RSPO3, ABO, HMCN2,
CCND3, MMP2, CNIH3-AS2, RNPC3, KMT5B, RASGEF1A, RGS22, AP2A2, MFF-DT, NFATC1, ENSG00000261220, JAGN1, CRIP3, RFTN1, HOXA2, AC021549.1, SRPRA, COL6A2, COX4I2, SMO, UTP14A, TRAF6, ILDR2, ENSG00000250385, DPP9,
TRBJ2-7, ST3GAL1, HLA-F, FOXO3, ERBIN, RUNX1T1, D21S2088E, PTOV1-AS1, LINC01902, DRAP1, EIF5A, ENSG00000163156, FGF8, RECQL5, ARHGDIG, RCC1, NAV1, OPCML, CARTPT, PPP1R12A, CRIM1, ROR2, POLE3, TCEA2, URB2,
C9orf50, RGS20, UBE2V2, ARHGEF40, AL512380.2, OTULIN, PIKFYVE, CASP4, NR2F2, NEMP2, CILP2, MRPS18C, VPS13B, AC006504.7, FBXO33, C2CD5, AC012081.1, H4C3, AC012313.7, IFT56, PARD3, DTX3, NUP50, TP53I13, UBE2E1,
EPS8L2, ARHGAP28, CFAP298, SRRM2, AL359397.1, C12orf56, NSD1, ENSG00000204055, PPIL4, ARHGEF10, NOTO, TTLL12, AAAS, RNF141, GALNT18, ANO9, AVPR1B, SPIRE1, PLOD2, SMARCA4, LOC124907890, LTBP3, FABP5P3, FOXD3, SH3RF1,
TUBA1B, SLC4A2, EIF3D, LINC00838, TENT4B, PATZ1, ZNF710, USP8, ENSG00000259349, CLDN6, QRICH1, VEPH1, SAMD11, KIAA0513, ST8SIA2, RRBP1, LOC124904411, TRMT1, LOC101929494, ENSG00000235214, ZNF879, ZMYM2, USP48, PKP2, ENSG00000260101,
LINC02029, DIPK2A, C1QTNF9B, PDE6D, ASXL1, SCMH1-DT, PSMF1, LSM5, PPP2R3B, RNU7-193P, HNRNPL, ENSG00000231079, AKAP19, FRMD5, ELF4, AVPR1A, ROBO2, AC092807.3, TP53I3, FBXO9, KCNC4, PIAS4, LHCGR, MAK, ENSG00000277966,
ZBTB38, PUM1, BCRP8, CREBRF, TAGLN2, CCDC6, MBD2, PGAP2, ENSG00000274915, AC083843.2, C1QBP, NCS1, APMAP, RILPL1, AGAP1, AC009495.3, KDSR-DT, TARS3, GAD2, RPRD1B, DALRD3, ENSG00000205056, IDH1-AS1, YWHAH, RBM26,
PDE2A, TBKBP1, ACADL, C9, NEK11, APP, NRG4, AC016993.1, AC093503.1, HBP1, EIF2AK1, AL139130.1, ATXN7, RND3, GABPA, PLPP3, PCGF5, TMEM243, RNA5SP200, SLC2A4RG, ZNF385D, TNIP1, ISL2, RAB40C, LOC124904917,
CDC42, SVOPL, PATJ, TMEM88, ENSG00000215440, EDEM1, MTCL2, BRINP3-DT, PIK3R2, DTL, TUT7, C11orf68, RFX1, AL136309.4, C2CD2L, BCR, TXNDC12, PLOD1, SNX30-DT, LINC00881, MYBBP1A, SVOP, SEPTIN3, NACA4P, DPAGT1,
ADAMTSL4, DMKN, LOC124905349, TLL1, L3MBTL3, OLA1, PRR16, CDR2-DT, BUD13, STAM2, BTRC, NTRK2, BZW1, HEBP1, RNU2-37P, LSM2, ENSG00000225446, AL392023.1, NMRK1, ADORA1, AC073263.1, ENSG00000259404, EVA1C, AP005202.1, CABCOCO1,
SOX21-AS1, ENSG00000259374, SS18, RBM14, MTCH1, SLC20A2, AL445237.1, ZBTB7B, AHCTF1, RDH10, ANTXR2, PPP1R13L, C8orf88, LINC01089, RPL3, NKX2-1, ZFYVE9, AFTPH, DOCK9, DSE, BANK1, RFX7, EMX2, AP4B1, MIR5087,
GGT7, LOC105377155, SUGT1P1, ENSG00000226465, AMH, TNFRSF12A, MCL1, ANKRD19P, ENSG00000250344, CERS5, CACNA2D1, ELAVL2, LRRD1, AP1B1, GREM1, ZCCHC4, ONECUT1, AC004771.3, CHMP5, EFNA3, RHBDL3, C9orf78, CDCA4, ENSG00000273472, IGFBP7,
GGH, PINK1, ZDHHC2, PPP4R2, AMOTL2, LOC389199, ZFP62, DVL2, AC010761.2, ENSG00000181135, MGAT1, SLCO5A1-AS1, ENSG00000257433, AC005614.1, ADSL, ENSG00000228327, AC079942.1, CPSF6, SPIN3, CDC25B, CBL, RPS5, ADCYAP1, ENSG00000226425, CARD19,
CLDN7, NR4A2, ENSG00000262001, ENSG00000271949, UFM1, METAP2, SEMA5B, INAFM2, TJP2, HSF4, ARFGEF1, SNRPF, ENSG00000268140, ADARB2, REL-DT, MAN1A2, AHCY, STAT1, FAM199X, PJA1, CIMAP3, ENSG00000283208, MYNN, COL4A2, TMEM170B,
STXBP5, PCOLCE-AS1, TMEM121B, SPTLC1P5, CDH3, B4GALT6, TDRD3, MAP7, UBE2H, TTLL4, MCF2L2, ENSG00000254779, GBA1LP, MUC6, OR7E1P, ENSG00000282996, DIABLO, AP005203.1, GAS6-DT, PDE4D-AS1, AC135048.3, TMEM59L, GPR39, USP40, ENSG00000255864,
CFAP90, C9orf43, AC002310.4, YY1, GNAO1-DT, SEC14L2, MYADM, KLF3, VCP, ZIC2, BAIAP3, FAM241A, ENSG00000268643, C8orf76, MND1, OSBPL10, BUD13-DT, TNIK, TESK2, PDCL, EPN3, MTCL3, ENSG00000226419, NUDT2, AC123595.2,
IMP3, PPM1N, GRP, AC061961.1, PDK1, AP001267.4, RNF43, TXNL4A, TMEM132A, AC019131.1, KIFC2, AC020891.2, AC084018.2, ITPR2, NCAPG2, BAP1, RPL21P128, CHRDL2, NUDT5, BATF2, PCOLCE2, PLPPR5, SNX12, GORASP2, CD72,
GPC1, MRPS6, PRPF40B, FIBCD1, CDH22, NFATC3, HAUS2, FRG1CP, STIM2-AS1, ACAP3, ENSG00000253320, PRICKLE2, TIAM2, AC084882.1, MEST, ADAMTS18, INSM1, ENSG00000246627, ENSG00000271654, DACT1, RPS6KL1, ZNF701, MIDN, B4GALNT2, ENSG00000255326,
NEUROG2-AS1, AC002470.1, CEP131, SMAD7, AC134043.2, TTLL11, MDN1, LRRFIP2, SNX7, LPP-AS2, SPART, AC016526.4, RPN1, PHF20L1, RBPMS, MITF, AP000547.3, FAM171B, CLK3, ATP5MJ, TBX20, EOLA2, GDA, SZRD1, PCM1,
MARS1, ASTN1, OTUD4, MAPK8, ENSG00000251550, NOLC1, ZNF248, PCSK1N, PXYLP1, TRAM1L1, CKAP4, TSHZ3, DAOA, TSPAN5, LOC100129434, BUD31, FKBP14, VMA12, ENSG00000270427, SLC29A1, MRPL36, ETHE1, RNPS1, NAV2, CCNYL1,
LIN7B, LIF-AS2, DHX30, RAB11A, KLHL26, ENSG00000275875, ENSG00000282840, GEMIN7, ENSG00000249378, ZNF778-DT, FIBP, PWP1, CSAD, EFHD1, GAK, NLGN1, GMPR2, HSPA8, GNAI2, GAL3ST1, NDE1, EGFL8, ENSG00000234636, AP4M1, RNPC3-DT,
RANBP9, SNORD55, RRAGC-DT, AC139149.1, ENSG00000242759, AL031665.2, PXDC1, RBM27, TP53I11, REPIN1, F7, DDHD2, ADORA2A, AL035701.1, CTU2, PDE1C, NCKAP1, LOC124900217, NDUFAF4, ENSG00000271119, CDK13, ENSG00000274864, PEAR1, ENSG00000267642, ADAM24P,
TOX-DT, CAPN15, LYPD1, EPS8L1, VAMP1, TBX15, GLI3, SPCS3, ARFIP1, ARRDC3-AS1, EXT1, GSX2, KMT2A, GNB2, VAV3-AS1, SCAMP5, DDHD1, ENSG00000272081, LINC01728, PROKR1, PTGS2, ENSG00000247317, PHC2, DMD, EEIG1,
MIR6720, LINC02846, HELZ, SNRPN, AC006483.2, ENSG00000276431, ST3GAL3, ENSG00000238041, C8orf44, SACK1B, PRDX4, MYO5A, BHLHE23, ENSG00000242816, C4orf36, TP73, TPBGL, NR0B1, SH2D5, RNU6-1084P, PRKCE, POU3F2, DUSP9, ENSG00000267737, RASSF4,
SFRP4, DDHD1-DT, WDR3, INTS14, ZBTB37, MIR512-1, COL13A1, MRPL9, ENSG00000235338, SESTD1, ENSG00000280187, SPA17, ZNF826P, ENSG00000139323, SRC, CFAP65-AS1, MAP2, LOC105374629, TGFBR3, ENSG00000241622, MIB1, BDNF, TRBJ2-6, ANKRD28, RBM46,
NGEF, BCL2L11, ATP6V1H, CHIC2, USP2, REL, ENSG00000248999, KBTBD11, INCA1, UBE2L3, SDK2, WDR36, SLC39A7, ENSG00000228043, ZNF76, GDPD5, MAPK8IP1, PLIN2, EMID1, SMIM10L2A, CDC45, GAMT, AC002094.4, PTPRN2, NRAV,
ATP6V0D1, FAM227B, NDUFAF6, TAGLN3, ENSG00000244573, LMCD1, SEMA5A, RBP1, ZNF787, ENSG00000278026, PCNA, TXNDC17, FGF14-AS2, EI24, ERF, ATXN2, H1-10, ENSG00000227438, DENND6A-DT, KCNH8, TFDP1, EIF4E1B, SYNM, VEZF1, TBX5,
CHRNA9, PRRG4, AC008403.3, ENSG00000271784, SEC61A2, MIER1, STAT6, NKAIN4, COMMD8, JRKL, C8orf34, FBXL7, SMYD2, KLF13, INSIG1, FYN, AC067750.1, PRDM16-DT, FAM168A, TNK1, CHAC2, CUZD1, RPL13AP2, CT66, LINC01210,
ELAC1, SRRM5, KCNJ4, ENSG00000271200, MYEF2, KIF2A, ENSG00000203706, ORC6, MIR4754, RPL34, CEP170B, CATSPERZ, PARD3B, SGMS1, TMEM185A, OCRL, GMDS, PIK3CB, GPX7, SNORD110, ALKAL1, ENSG00000250377, NRBP1, UBE2R2, ENSG00000274730,
MAP6D1, LINC01833, FAM107B, PCIF1, RB1, ANKRD36C, RNVU1-4, SPACA6, PIWIL3, SNCB, NOP53, ADIPOR1, RAB23, HAGHL, NDST3, ZNF749, ZFPM2, SGK3, WSB1, LRRC8D, SPATA3, GATA3, WDR47, SLC16A7, SNHG7,
SLC2A9, ENSG00000272710, SUGT1-DT, GATM, DNAJC22, PRDM15, CDS2, CALB2, SCRN3, TTC23, UBE2B, NAA20, AL355297.3, HR, URGCP, ENSG00000186184, CCDC92B, FAM107A, ANKDD1B, SPAST, ENSG00000255254, MOB3C, ARL14EP, AC005224.1, PCTP,
NDRG2, MAP9, VAV3, GPR37, SNX33, ENSG00000187952, FO704657.1, CPLX1, ATE1, THAP1, MYO15B, NPAS1, SIVA1, EPHB3, MGME1, UBQLN1, PLEKHA3, ENSG00000214347, SCARB2, AP005264.1, CHCHD7, VLDLR, CENPT, GOLIM4, ENSG00000280132,
KCNK4-CATSPERZ, CHORDC1, RNU5F-2P, ARHGEF28, PAXIP1, FILIP1L, MARCHF7, NPY, ENSG00000238045, UBE2G2, CCDC82, SEC14L1, LOC107986277, UFD1, ENSG00000280116, GNPDA1, AC068790.6, PPRC1, AKT2, NTM, ANKRD17, HOXA4, RPL7AP5, ZNF277, COX7CP4,
KCNQ2, KCNG3, FEV, ADGB, CDKN2C, NEDD4L, ST13, NSL1, FOXP4, ENSG00000275630, DEPDC1B, FOXP4-AS1, TMEM131L, RNF14, PPP4R3B, LINC00662, BRD2, PCCA, COPB2-DT, NME7, DMRT3, AC026202.2, ST6GAL2, KLHL12, CGB7,
NOL4, ABL1, LINC02875, ENSG00000174840, FBXL2, LINC02609, ENSG00000272259, USP30, HERC3, HNRNPR, LZTR1, SCDAL, RBM17, PTP4A1, HIST2H2BB, COQ5, BCL9L, PTP4A2, CDKL1, OXCT1, SIRPA, SH3YL1, ELOVL7, ENSG00000249149, AOPEP,
ADGRA3, CBX6, FCHO2, SATB2-AS1, ENSG00000243225, ENSG00000240063, PDXDC1, DOK1, EIF1, YARS1, MCM10, C3orf62, TPI1P2, SOX11, PSIP1, H1-2, NR4A1, ENSG00000227758, DUSP4, HAPLN1, ARPC5, SLC9A3, DIP2A, WNT10A, VAMP8
